Organism: Homo sapiens
Source: DisGeNET, all sources
Class: Disease or Syndrome

Score below 0.1, mostly text-mined (21):
TGFB1, ACACA, AGER, ACE, EDN1, FBN1, GJA1, GJA5, IL1RN, SMAD3, MMP2, MMP3, MMP9, MST1, TGFB3, TNF, VWF, BMS1, FSTL1, SLC24A3, MIR30D

Disease: Diseases of mitral valve
UMLS: C0026265
